TG(18:3(6Z,9Z,12Z)/20:3n6/20:5(5Z,8Z,11Z,14Z,17Z))
Homo sapiens, Harmonizome dataset HMDB Metabolites of Enzymes

Link: http://www.hmdb.ca/metabolites/HMDB53107
Set type: metabolite
Association: protein-metabolite associations by manual literature curation
Measurement: association by literature curation

Genes (34):
APOA1 APOA4 APOA5 APOB APOC3 APOE CD36 CEL CES1 CETP CPT1A CPT1B CPT2 DGAT1 DGAT2 LIPA LIPC LIPE LIPF LIPG LPL MGLL MOGAT1 MOGAT2 MOGAT3
MTTP P4HB PLB1 PNLIP PNLIPRP1 PNLIPRP2 PNPLA3 PNPLA4 SLC27A1
